Organism: Mus musculus
Source: miEAA, NPInter mature

microRNAs (10):
- mmu-miR-3473a
- mmu-miR-382-5p
- mmu-miR-155-5p
- mmu-miR-882
- mmu-miR-7003-5p
- mmu-miR-491-5p
- mmu-miR-185-5p
- mmu-miR-3064-5p
- mmu-miR-376c-3p
- mmu-miR-22-3p

microRNA set: NONMMUG027021
